Ovarian_Denkert09_300genes
Homo sapiens, GeneSigDB

Supplementary Table 2.  The 300-gene ovarian prognostic index (OPI)

Tissue: Ovarian
Study organism: Human
Platform: Affymetrix human genome U133 (HG-U133A and HG-133B)
Source paper: PMID 19294737, SuppTable21

Genes (290):
SLC29A1, JAG2, SLC12A2, PPP1R26, TMED5, UBE2K, CCNG2, ABCB7, ZCCHC8, RESF1, TRAPPC4, ALDH9A1, RCHY1, ACTB, TSR1, TMEM50A, INPP5B, PEBP1, WIZ, COL10A1, KLHDC3, RPP30, KLF5, RFC3, ATP5MG,
SREBF2, ANXA3, NUDT21, BHLHE40, POLR3K, ARPC4, NDUFA9, ASF1A, G3BP1, LTA4H, TM9SF3, CKLF, CLIP1, AL109749.1, PPP2R5D, UBE2L3, TBCC, AOC1, SRSF3, ARL6IP4, PEX11A, CHPF2, RPL31, DHRS9, VEZF1,
BAK1, RGP1, LDB1, MST1, CYP51A1, NDST1, CD46, NDUFAB1, CAPN5, DNAJB12, DBP, KPNA6, NID1, KMT5B, DTYMK, NFIB, H3-3B, KB-1995A5.13, FRG1BP, MEA1, LGALS4, MAPK1, RAC1, DLAT, ABCC3,
MAPK9, RNGTT, AKT1, UQCRC2, DHCR7, TMEM259, NASP, CAMK2N1, TMX2, PHF3, MLH1, RRBP1, USP14, FAM174B, PWP2, AP2A2, B3GNT2, PPAT, CEACAM7, DLG1, HEY1, DCTN5, RYBP, CEACAM6, ZMYND11,
LARP4, CDH5, MRPL13, PPP2R5C, BGN, RAB5B, FAAH, GSPT1, SEPTIN2, GNPDA1, CANX, MTMR2, RABIF, PRRX1, ZNF106, IDI1, MAPK1IP1L, PGAM1, GOLPH3, SMAD2, HMBOX1, SRF, CDK8, SSR1, LIPA,
HNRNPUL2, GCH1, ECPAS, PLEC, CEACAM5, PTP4A1, ACTA2, SNX7, AGR2, HMGCS2, AGFG1, PLCB3, FADS2, STX7, ACRV1, CLCA1, LOXL2, SIX2, FCGBP, YIPF6, ALMS1, RPA3, MRPL2, ACTR3B, NDUFAF4,
RAB26, YWHAZ, ZNF337, MRS2, MRPS6, ARAF, MRPL35, MTMR11, MLX, RNF10, SNX13, CHTOP, MRPL49, RNF14, COL4A6, DBI, HMGCS1, MAPKAP1, MLF2, ACTG2, ARMC1, AKR1A1, MSMO1, EIF5, ROR1,
ATP5PB, HSPA8, RNF6, YWHAE, UGT2B17, PDSS1, SUB1, ASAP1, SIVA1, KPNA3, NTAN1, NKX3-1, CCZ1B, GRSF1, RNF7, GNA11, MDFI, SCUBE2, MARCKS, PSMD12, HOPX, GPR137, TPP2, HECTD4, RSU1,
ATP1B3, CDK20, UBE4B, EHF, DNAJC16, LSM3, PIGR, OGFOD3, TAC3, KCTD5, DHRS11, PTBP1, GPX2, SNX19, TMEM14B, DICER1, PITRM1, GRK6, TOMM40, CYRIB, PPP2R3C, API5, FSCN1, NSMCE4A, TRAM1,
KLK10, PHKA2, DCUN1D4, SIRPB2, MAPKAPK2, ZNF292, CILP, TMSB15A, DHX29, RBM39, TMEM161A, SSX2IP, GNG4, LZTFL1, KCNN1, CCN3, RNF13, CEP55, LMO4, TRAPPC9, MB, HMOX2, EDF1, LCMT2, EI24,
INTS12, CAP1, R3HDM2, PCGF3, CYB5B, SEPTIN10, MYO1D, DCK, NETO2, SLC25A5, GMFB, THBS4, CNOT8, CYP27A1, HSD17B11, ISCA1, FADS1, TIMM10B, RNF34, SPEN, DCTPP1, TFF3, GRAMD1B, ACP1, GRPEL1,
TPD52, EIF4E2, PRSS3, ARHGDIA, S100P, RNPEPL1, SRRM1, TKTL1, RP11-392O18.1, ABLIM1, YIPF3, TASP1, HTATIP2, POMP, INHBA
